Organism: Drosophila melanogaster
Source: Gene Ontology annotations
Aspect: biological process
Evidence codes: IMP mutant phenotype

Genes annotated directly (4):
- ci (cubitus interruptus): involved in, IMP PMID:15680366
- dpp (decapentaplegic): involved in, IMP PMID:15680366
- hh (hedgehog): involved in, IMP PMID:15680366
- wg (wingless): involved in, IMP PMID:15680366

GO term: labial disc development
Progression of the labial imaginal disc over time, from its initial formation through to its metamorphosis to form adult structures including parts of the proboscis.
Identifier: GO:0035217
Parent terms: is a imaginal disc development
